Aatf (apoptosis antagonizing transcription factor)
Mus musculus, TFLink, small-scale evidence

Targets (6):
- Bak1 (BCL2-antagonist/killer 1): inferred by curator [TRRUST]; PMID 29087512, 22983126
- Bax (BCL2-associated X protein): inferred by curator [TRRUST]; PMID 29087512, 22983126
- Bbc3 (BCL2 binding component 3): inferred by curator [TRRUST]; PMID 29087512, 22983126
- Cdkn1a (cyclin dependent kinase inhibitor 1A): inferred by curator [TRRUST]; PMID 21317046, 29087512
- Tpt1 (tumor protein, translationally-controlled 1): inferred by curator [TRRUST]; PMID 29087512, 17157788
- Trp53 (transformation related protein 53): inferred by curator [TRRUST]; PMID 29087512, 20708154, 17157788
